# positive regulation of rRNA processing

Organism: Rattus norvegicus
Source: Gene Ontology annotations
Aspect: biological process
Evidence codes: IBA biological aspect of ancestor; IEA electronic annotation; ISO sequence orthology; ISS sequence or structural similarity

Any process that activates or increases the frequency, rate or extent of rRNA processing.

Genes annotated directly (2):
- Sirt7 (sirtuin 7): involved in, ISS; ISO
- Wdr75 (WD repeat domain 75): involved in, IBA; IEA; ISO

Genes annotated directly: involved in, IEA; ISO (4):
Wdr43, Riok1, Dimt1, Utp15

Genes annotated directly: involved in, ISO (4):
- Riok2 (RIO kinase 2)
- Heatr1 (HEAT repeat containing 1)
- Bud23 (BUD23, rRNA methyltransferase and ribosome maturation factor)
- Trmt112 (tRNA methyltransferase activator subunit 11-2)

Identifier: GO:2000234
Parent terms: is a positive regulation of RNA metabolic process; is a regulation of rRNA processing
Regulates: positively regulates rRNA processing
